Organism: Mus musculus
Source: miEAA, miRWalk GO mature

microRNAs (29):
- mmu-let-7d-5p
- mmu-miR-103-3p
- mmu-miR-106b-5p
- mmu-miR-124-3p
- mmu-miR-128-3p
- mmu-miR-137-3p
- mmu-miR-146a-5p
- mmu-miR-149-5p
- mmu-miR-15a-5p
- mmu-miR-17-5p
- mmu-miR-181a-5p
- mmu-miR-200a-3p
- mmu-miR-206-3p
- mmu-miR-20a-5p
- mmu-miR-219a-5p
- mmu-miR-223-3p
- mmu-miR-23b-3p
- mmu-miR-24-3p
- mmu-miR-301b-3p
- mmu-miR-324-3p
- mmu-miR-340-5p
- mmu-miR-34a-5p
- mmu-miR-34b-5p
- mmu-miR-362-5p
- mmu-miR-425-5p
- mmu-miR-541-5p
- mmu-miR-758-3p
- mmu-miR-7b-5p
- mmu-miR-9-5p

microRNA set: GO0048715 negative regulation of oligodendrocyte differentiation
